STAT5A (Homo sapiens): relations recorded in MSigDB transcription factor motif sets

STAT5A controls expression of AAK1; ABCB1; ABCC5; ACOX3; ACTN1; ACY3; ADAM23; ADAMTS4; ADAMTS9; ADAMTSL3; AFAP1; AGBL4; AGRP; AIF1L; AKAP1; AKR1A1; ALDH1A2; ALS2CL; AMBN; AMD1; AMPD1; ANGPT1; ANK3; ANKHD1; ANKHD1-EIF4EBP3.
STAT5A controls expression of ANKRD1; ANKRD28; ANKS1B; ANKZF1; ANO2; AP1G2; AP2S1; AP4E1; APBA1; APBB1; APBB2; APH1A; APPL2; ARC; ARF3; ARFGEF1; ARHGAP36; ARHGAP44; ARHGEF39; ARIH1; ARK2N; ARL4A; ARL4C; ARPC2; ARRDC3.
STAT5A controls expression of ASIC2; ASXL1; ATF4; ATOH1; ATOH8; ATP11C; ATP2A2; ATP5PD; ATP5PF; ATP8A2; ATXN7L2; AZI2; BATF; BATF3; BBS1; BBX; BCAR3; BCL11A; BCL2L1 [PMID 8617294, 10679091, 15498775, 23103841, 23275004]; BCL6; BCL6B; BCL9; BCLAF1; BDNF; BET1.
STAT5A controls expression of BLNK; BMP5; BORCS6; BRD4; BTG1; BTK; BTLA; BTRC; BZW1; C12orf50; C1QTNF1; C1QTNF6; C1orf43; C7; CABCOCO1; CACNA1D; CACNA2D3; CACNB2; CADM1; CADM2; CALR; CAPN6; CARMIL1; CBL; CCDC25.
STAT5A controls expression of CCDC28A; CCDC60; CCDC71L; CCL2 [PMID 18089573]; CCL5; CCND2 [PMID 10072077, 11160217]; CD274; CD40LG; CDC37L1; CEBPG; CELF4; CENPU; CEP41; CEP55; CERT1; CFAP161; CFAP65; CHCHD3; CHD2; CHN2; CHST9; CISH [PMID 8665850, 11245630, 11867689, 14627821, 27423467]; CITED2; CITED4; CLCA3P.
STAT5A controls expression of CLDN2; CLRN1; CMTM6; CMYA5; CNBD2; CNGB3; CNOT2; COCH; COL25A1; COLQ; COQ8B; CORT; CPNE1; CPSF7; CREB5; CREM; CSF3; CSMD3; CSN1S1; CSN3; CSTPP1; CTPS1; CUX1; CXADR; CXCL11.
STAT5A controls expression of CXCR5; CXXC4; CYP17A1; CYP26A1; CYP46A1; DACH2; DARS1; DCTN2; DCUN1D3; DDX17; DDX25; DENND2C; DGKA; DHRS11; DHRS3; DIP2B; DIS3L; DIXDC1; DLL4; DLX4; DLX5; DMD; DNASE1L3; DNASE2B; DPF2.
STAT5A controls expression of DPH2; DPYSL2; DRAM2; DRC7; DRD3; DSG1; DTX2; DUSP9; DYRK2; EBF2; ECEL1; ECHDC2; EDA; EDEM2; EFHD1; EGFL6; EHBP1; EHD4; EIF4E; ELAVL2; ELL; ELMO1; EMCN; EMP1; ENPP2.
STAT5A controls expression of EP300; EPHA2; EPHX4; EPN3; ERBB4; ERG28; ERLIN2; ETS1; ETV5; ETV6; EXT1; F9; FAIM2; FAM24B; FAM53C; FAM81A; FAM90A1; FAP; FBXL9P; FBXO9; FBXW7; FEZ2; FGA; FGF10; FGF11.
STAT5A controls expression of FGF12; FGF13; FGF14; FGF8; FGR; FLI1; FLNC; FLRT3; FLT1; FN1; FNBP1; FOS [PMID 9680354]; FOXA1; FOXA3; FOXP1; FOXP3 [PMID 16645171, 17182565]; FRA10AC1; FRMD5; FRMD6; FRY; FSIP1; FST; FSTL1; FYTTD1; FZD6.
STAT5A controls expression of GABPA; GABRB1; GABRG1; GADD45G; GAREM1; GARIN3; GBX2; GCSAM; GFAP; GJA5; GK; GLRA2; GMCL2; GMDS; GMPPB; GNB4; GNL3LP1; GPATCH4; GPBP1; GPC4; GPR150; GPR153; GPR34; GPRC5C; GRAMD1C.
STAT5A controls expression of GRB10; GRB7; GRIA1; GRIA3; GRID2; GRIN2B; GRN; GSK3A; GSN; GSTT4; GTF2B; GTPBP2; H2AC20; H2AC21; H2BC21; HACE1; HAMP; HCN4; HEMGN; HEPH; HJV; HMGN5; HNF4G; HNRNPR; HOXA10.
STAT5A controls expression of HOXA11; HOXA2; HOXA3; HOXA4; HOXB3; HOXB6; HOXC10; HOXC13; HOXC4; HOXC6; HPCA; HSDL2; HSF4; HSPG2; HTR3B; ICAM1; ID3; IFT43; IFT80; IGF1; IKZF2; IKZF3; IKZF4; IL10; IL1RAPL1.
STAT5A controls expression of IL1RN; IL36A; IL9; ING2; INPP5F; IPO11; IRF1; IRF2; IRF2BP1; IRF4; IRF9; IRX3; ITGA2; ITGA7; ITPKC; ITPR1; IWS1; JADE1; JADE2; JMJD1C; KALRN; KANSL2; KCNA3; KCND3; KCNH7.
STAT5A controls expression of KCNJ13; KCNJ16; KCNJ8; KCNK4; KCNN3; KCTD4; KDM6A; KIAA0825; KIF24; KITLG; KIZ; KLF4; KLF9; KLHL13; KLHL3; KRT73; KRTCAP2; KTN1; LAMA1; LAMA2; LAMA3; LAMP5; LAPTM4B; LBX1; LCK.
STAT5A controls expression of LCOR; LDB2; LEP; LETM2; LHX6; LIF; LIN28A; LIN54; LINC00652; LINC01138; LINC01312; LIX1; LIX1L; LMO4; LONRF3; LPL; LPXN; LRATD2; LRP1; LRP5; LRRC41; LRRN3; LSAMP; LSM12; LUC7L3.
STAT5A controls expression of LYPD1; MACO1; MAFF; MAML3; MAP2K3; MAP2K7; MAP4K4; MAPK10; MAPK14; MAPK9; MARCHF10; MARCKS; MASP2; MAT1A; MBNL1; MBNL3; MDP1; MECOM; MECP2; MEX3B; MGAT4C; MGRN1; MINDY1; MIR17HG; MITF.
STAT5A controls expression of MLXIP; MNS1; MRPL24; MRPS18B; MRPS18C; MSX2; MTF2; MTMR11; MTSS1; MTTP; MXD1; MYH3; MYL6B; MYO3B; MYT1; MZF1; N4BP1; NCALD; NCAM1; NCKAP5; NDFIP1; NDST1; NDUFS2; NEDD4L; NEO1.
STAT5A controls expression of NEUROD2; NEUROG2; NEXN; NFATC2; NFATC4; NFE2L2; NFIA; NFIL3; NFYB; NKX2-2; NMNAT3; NOB1; NOL4; NONO; NPR3; NR4A1; NR5A2; NRAS; NRF1; NRP1; NRXN3; NSMCE2; NT5C2; NT5C3A; NTF4.
STAT5A controls expression of NTNG2; NUDCD1; NUFIP2; OBSCN; ODAPH; OFCC1; OGG1; OIT3; OLFML1; OLFML3; OPN3; OR2K2; OR51E2; ORAI3; ORC4; OSBPL6; OSM [PMID 8605875, 8665850, 10556323]; OXA1L; PAG1; PAK4; PALLD; PALS2; PAN2; PATL1; PATZ1.
STAT5A controls expression of PBK; PBX1; PCDH17; PCDH8; PCDH9; PCOLCE; PCSK2; PCYOX1; PDE3B; PDK4; PDLIM1; PELI2; PHACTR3; PHC1; PHF21A; PHOX2B; PHTF1; PI4KB; PIK3C2G; PIK3R1; PILRB; PIM1 [PMID 8665850, 10469654, 11867689, 15498859, 15528381, 19345670 and 3 more]; PITX2; PLAGL1; PLEKHA1.
STAT5A controls expression of PLS3; PLSCR1; PLXDC2; PMCH; PMS2P5; POLA1; POLE2; POLR3C; POU4F1; POU6F2; PPARD; PPARGC1A; PPARGC1B; PPP1R10; PPP1R16B; PPP2R2A; PPP2R3A; PRDM1; PRDM12; PRDM13; PRELID2; PRG4; PRKAR2B; PRKCE; PROK1.
STAT5A controls expression of PROS1; PROSER1; PSD; PSMA1; PSMA6; PSMD3; PTCH1; PTCHD1; PTCHD4; PTK7; PTPN21; PTPRD; PTTG2; PURA; PVALB; RAB11B; RAB37; RAB3GAP2; RALGDS; RARA; RARB; RBFOX1; RBM39; RBMS3; RCAN1.
STAT5A controls expression of RESF1; RFX4; RNF115; RNF17; RNF43; ROBO3; RORB; RPA3; RRAS; RUNX1; RUNX2; RWDD3; RYBP; S100A3; S100A4; S100A9; SAG; SAMD4A; SARM1; SATB1; SCG2; SCN2A; SCN2B; SCN3B; SCRG1.
STAT5A controls expression of SCUBE3; SDC1; SDHAF2; SEC24C; SEMA6D; SEPTIN7; SEPTIN9; SERPING1; SETD2; SETD7; SF3B4; SGIP1; SH2B3; SHC1; SIGIRR; SKIDA1; SLC22A23; SLC25A28; SLC26A3; SLC26A7; SLC26A9; SLC35A2; SLC38A5; SLC9A1; SLCO1B1.
STAT5A controls expression of SLCO1C1; SLITRK2; SLITRK4; SLITRK5; SMC1A; SMC4; SMC6; SMOX; SMPD1; SNCAIP; SNCB; SNX18; SOBP; SOCS2 [PMID 27423467]; SOD1; SOSTDC1; SP110; SPEF1; SPMIP6; SPRED1; SPRY4; SPTBN2; SREBF1; SREK1; SRPX.
STAT5A controls expression of SRSF6; SSBP2; SSBP3; ST13P4; ST13P5; ST8SIA1; STAG3L4; STAM; STAT3; STC1; STEAP4; STIMATE; STK33; STMN1; STRIP1; STX19; SUMO2; SUMO4; SVIL; SYMPK; SYNCRIP; SYNPO; SYTL2; TAB2; TAL1.
STAT5A controls expression of TASP1; TBCD; TCEA2; TCEANC2; TCF4; TCTN3; TFEC; TGIF1; THBS2; TIAL1; TIE1; TINAGL1; TLCD5; TLE3; TLR7; TLR8; TLX2; TLX3; TM9SF3; TMC1; TMEM100; TMEM208; TMEM59; TMEM60; TMEM70.
STAT5A controls expression of TMEM74B; TMLHE; TMOD3; TNFRSF11B; TNFRSF19; TNFRSF9; TNMD; TNNI3K; TNS2; TOB1; TPM3; TRAF3; TRAF6; TRIM15; TRIM46; TRIM47; TRIM62; TRPC4AP; TRPM3; TRPS1; TSHZ2; TSHZ3; TSPAN6; TUBA1A; TUG1.
STAT5A controls expression of TUT1; UBAP2L; UBE2H; UBR1; UGDH; UNC13B; UPK1B; UQCRH; USO1; USP11; USP25; USP40; USP48; VANGL1; VAX1; VEGFD; VIP; VIT; VRK1; VTN; WIPF1; WNT10A; WNT3; WSB2; XRCC1.
STAT5A controls expression of YIPF3; YWHAQ; ZBTB18; ZBTB20; ZEB2; ZFAND3; ZFPM2; ZFR; ZKSCAN3; ZMAT4; ZNF112; ZNF180; ZNF184; ZNF233; ZNF235; ZNF281; ZNF384; ZNF385A; ZNF385B; ZNF407; ZNF423; ZNF532; ZNF654; ZPBP2; ZSCAN18.
STAT5A controls expression of ZYX.
STAT5A has its expression controlled by ELF2; ESRRA; MYOD1; MYOG; PPARA; PTF1A; REPIN1; SPI1; STAT4; STAT6.